GO term: 23S rRNA (adenine(2030)-N(6))-methyltransferase activity
Species: Pseudomonas aeruginosa PAO1
Database: Gene Ontology annotations
Description: Catalysis of the reaction: S-adenosyl-L-methionine + adenine(2030) in 23S rRNA = S-adenosyl-L-homocysteine + rRNA containing N(6)-methyladenine(2030) in 23S rRNA.
Identifier: GO:0036307
Parent terms: is a rRNA (adenine-N6-)-methyltransferase activity
Aspect: molecular function
Evidence codes: IBA biological aspect of ancestor; IEA electronic annotation

Genes annotated directly (1):
- PA5019 (hypothetical protein): enables, IEA; IBA
